response to injury involved in regulation of muscle adaptation
Rattus norvegicus, Gene Ontology annotations

Any process that results in a change in state or activity of a cell or an organism (in terms of movement, secretion, enzyme production, gene expression, etc.) as a result of a injury. This process occurs as part of the regulation of muscle adaptation.

Identifier: GO:0014876
Parent terms: is a response to wounding
Aspect: biological process
Evidence codes: ISO sequence orthology

Genes annotated directly (2):
- Nol3 (nucleolar protein 3): acts upstream of or within, ISO
- Ndufs4 (NADH:ubiquinone oxidoreductase subunit S4): acts upstream of or within, ISO
